Curated Gene Ontology annotations of one organism
Evidence codes: IDA direct assay; IMP mutant phenotype; ISS sequence or structural similarity

23S rRNA (guanine(748)-N(1))-methyltransferase activity (molecular function, GO:0052912)
- rlmAII (23S rRNA (guanine(748)-N(1))-methyltransferase): enables, IDA PMID:15046978

L-valine dehydrogenase (NAD+) activity (molecular function, GO:0043837)
- vdh (Valine dehydrogenase): enables, ISS

S-adenosylmethionine-dependent methyltransferase activity (molecular function, GO:0008757)
- tylM1 (dTDP-3-amino-3,6-dideoxy-alpha-D-glucopyranose N,N-dimethyltransferase): enables, IDA PMID:12119032

demethylmacrocin O-methyltransferase activity (molecular function, GO:0030770)
- tylE (Demethylmacrocin O-methyltransferase): enables, IDA PMID:3170602

hexosyltransferase activity (molecular function, GO:0016758)
- neoD (2-deoxystreptamine N-acetyl-D-glucosaminyltransferase): enables, IDA PMID:18311744
- neoK (UDP-GlcNAc:ribostamycin N-acetylglucosaminyltransferase): enables, IDA PMID:18311744

hydrolase activity, acting on carbon-nitrogen (but not peptide) bonds, in linear amides (molecular function, GO:0016811)
- neoL (2'-N-acetylparomamine deacetylase): enables, IDA PMID:18311744

macrocin O-methyltransferase activity (molecular function, GO:0030769)
- tylF (Macrocin O-methyltransferase): enables, IDA PMID:3479787

oxidoreductase activity, acting on the CH-OH group of donors, oxygen as acceptor (molecular function, GO:0016899)
- neoG (Paromamine 6'-oxidase): enables, IDA PMID:17206729; enables, IDA PMID:21689223

protein homodimerization activity (molecular function, GO:0042803)
- tylM1: enables, IDA PMID:12119032

pyridoxal phosphate binding (molecular function, GO:0030170)
- neoN (Neamine transaminase NeoN): enables, IDA PMID:17206729

transaminase activity (molecular function, GO:0008483)
- neoN: enables, IDA PMID:17206729

antibiotic biosynthetic process (biological process, GO:0017000)
- tylM1: involved in, IDA PMID:12119032
- tylF: involved in, IDA PMID:3479787
- tylE: involved in, IDA PMID:3170602

antibiotic metabolic process (biological process, GO:0016999)
- tylH1 (20-oxo-5-O-mycaminosyltylactone 23-monooxygenase): involved in, IMP PMID:7283418

methylation (biological process, GO:0032259)
- tylM1: involved in, IDA PMID:12119032
- tylF: involved in, IDA PMID:3479787
- tylE: involved in, IDA PMID:3170602

neomycin biosynthetic process (biological process, GO:1901158)
- neoL: involved in, IDA PMID:18311744
- neoD: involved in, IDA PMID:18311744
- neoK: involved in, IDA PMID:18311744
- neoN: involved in, IDA PMID:17206729
- neoG: involved in, IDA PMID:17206729; involved in, IDA PMID:21689223

rRNA base methylation (biological process, GO:0070475)
- rlmAII: involved in, IDA PMID:15046978

Organism: Streptomyces fradiae
